Organism: Mus musculus (genes given as human orthologs)
Source: Harmonizome dataset MPO Gene-Phenotype Associations
Set type: phenotype
Association: gene-phenotype associations from phenotyping studies of knockout mice
Measurement: association by various assays depending on phenotype

Genes (7):
- ADGRG6 (adhesion G protein-coupled receptor G6)
- CISD2 (CDGSH iron sulfur domain 2)
- COL6A3 (collagen type VI alpha 3 chain)
- NDUFA13 (NADH:ubiquinone oxidoreductase subunit A13)
- SLC8A1 (solute carrier family 8 member A1)
- THEM5 (thioesterase superfamily member 5)
- TLR2 (toll like receptor 2)

Gene list: abnormal mitochondrial shape
An anomaly in the surface contour of mitochondria. (Human Phenotype Ontology, HP_0012087)
Link: http://www.informatics.jax.org/searches/Phat.cgi?id=MP:0011633
